Organism: Mus musculus
Source: miEAA, NPInter mature

microRNAs (20):
mmu-miR-195a-5p, mmu-miR-6921-5p, mmu-miR-423-3p, mmu-miR-3473a, mmu-miR-503-5p, mmu-miR-138-5p, mmu-miR-6240, mmu-miR-409-3p, mmu-miR-1907, mmu-miR-15b-5p, mmu-miR-497a-5p, mmu-miR-882, mmu-miR-6353, mmu-miR-489-3p, mmu-miR-6342, mmu-miR-6419, mmu-miR-16-5p, mmu-miR-185-5p, mmu-miR-322-5p, mmu-miR-15a-5p

microRNA set: NONMMUG029296
